# regulation of centrosome cycle

Organism: Homo sapiens
Source: Harmonizome dataset GO Biological Process Annotations 2023
Set type: biological process
Association: gene-biological process associations from curated gene annotations
Measurement: association by literature curation

Any process that modulates the frequency, rate or extent of the centrosome cycle, the processes of centrosome duplication and separation. (Gene Ontology, GO_0046605)

Genes (24):
AURKA, RAB6C, CHMP3, CHMP2A, CHMP1B, MCM2, PDCD6IP, CHMP4A, CHMP4C, GEN1, CCNL2, CHMP2B, CEP131, XRCC3, MARK4, CHMP1A, CHMP5, SIRT1, NPM1, FBXW5, VPS4B, PKHD1, NAT10, ATF5

Link: http://amigo.geneontology.org/amigo/term/GO_0046605
